# phosphatidylcholine metabolic process

Organism: Drosophila melanogaster
Source: Gene Ontology annotations
Aspect: biological process
Evidence codes: IDA direct assay; IEA electronic annotation

The chemical reactions and pathways involving phosphatidylcholines, any of a class of glycerophospholipids in which the phosphatidyl group is esterified to the hydroxyl group of choline. They are important constituents of cell membranes.

Genes annotated directly (1):
- sws (swiss cheese): involved in, IDA PMID:15772346; IEA

Further genes annotated to more specific terms (4):
nes Pcyt2 Pcyt1 CG2201

Identifier: GO:0046470
Synonyms: phosphatidylcholine metabolism
Parent terms: is a glycerophospholipid metabolic process
Child terms with annotated genes: phosphatidylcholine biosynthetic process (4); phosphatidylethanolamine acyl-chain remodeling (1)
